GO term: central nervous system formation
Species: Xenopus tropicalis
Database: Gene Ontology annotations
Description: The process that gives rise to the central nervous system. This process pertains to the initial formation of a structure from unspecified parts. The central nervous system is the core nervous system that serves an integrating and coordinating function. In vertebrates it consists of the brain, spinal cord and spinal nerves. In those invertebrates with a central nervous system it typically consists of a brain, cerebral ganglia and a nerve cord.
Identifier: GO:0021556
Parent terms: is a anatomical structure formation involved in morphogenesis; part of central nervous system morphogenesis
Aspect: biological process
Evidence codes: IEA electronic annotation

Genes annotated directly (2):
- tigd5 (tigger transposable element derived 5): acts upstream of or within, IEA
- sptbn1 (spectrin, beta, non-erythrocytic 1): acts upstream of or within, IEA
